Disease: dilated cardiomyopathy 1AA
Species: Danio rerio
Database: Alliance of Genome Resources disease annotations
Description: A dilated cardiomyopathy that has material basis in mutation in the ACTN2 gene on chromosome 1q43.
Identifier: DOID:0110428
Synonyms: CARDIOMYOPATHY, DILATED, 1AA, WITH OR WITHOUT LEFT VENTRICULAR NONCOMPACTION; CMD1AA
Parent terms: is a autosomal dominant disease; is a dilated cardiomyopathy
Evidence codes: IEA electronic annotation

Associated genes (2):
- actn2a (actinin, alpha 2a): implicated via orthology, IEA based on ACTN2 (Hsa)
- actn2b (actinin, alpha 2b): implicated via orthology, IEA based on ACTN2 (Hsa)
